Organism: Homo sapiens
Source: Harmonizome dataset GO Biological Process Annotations 2023
Set type: biological process
Association: gene-biological process associations from curated gene annotations
Measurement: association by literature curation

Genes (101):
RPL35A, INTS9, DDX10, WDR18, NVL, EXOSC3, MRM2, ESF1, THG1L, RPS6, SSB, INTS14, INTS7, ZCCHC8, DDX47, EXOSC10, DCAF13, WDR74, INTS5, UTP15, EMG1, SPPL2B, NOP56, FARS2, IGF2BP3,
NOP14, RPS16, TSEN34, NOB1, RRP7A, RRP36, INTS2, POP7, WDR55, INTS6, RPS19, RPS17, TSEN54, KARS1, RRP12, EXOSC9, NOL8, PIH1D1, TUT1, RPS25, RPP21, DIS3, RPS27, UTP20, RPS28,
BYSL, EXOSC2, POP4, RPL11, ADAT1, MTREX, FBL, NOLC1, PELP1, RPL7, RRP7BP, NOL6, RPS15, INTS3, INTS10, RPP30, INTS4, PES1, PIH1D2, AARS1, DDX49, RPL26, RPS24, EXOSC5, INTS8,
WDR36, DDX27, INTS1, RPL5, RPS7, INTS11, EBNA1BP2, SBDS, RPL27, NOP53, TSEN2, EXOSC7, RRP9, RPL14, DDX54, INTS12, NOC4L, DKC1, XRN2, NOP58, INTS13, EXOSC4, PIN4, MRTO4, POP1,
LYAR

Gene list: ncRNA processing
Any process that results in the conversion of one or more primary non-coding RNA (ncRNA) transcripts into one or more mature ncRNA molecules. (Gene Ontology, GO_0034470)
Link: http://amigo.geneontology.org/amigo/term/GO_0034470
